Relations of Homo sapiens OSBP in MSigDB transcription factor motif sets, through Pathway Commons

OSBP has its expression controlled by ATF6; BACH1; CREB1; E4F1; JUN; MAFG; MEIS1; NFE2L1; SP1; STAT1; STAT2; XBP1.